microRNA set: NONHSAG049331
Species: Homo sapiens
Database: miEAA, NPInter precursor

microRNAs (1):
- hsa-mir-191
